Organism: Homo sapiens
Source: miEAA, miRTarBase mature

microRNAs (23):
- hsa-miR-130a-5p
- hsa-miR-147a
- hsa-miR-193b-5p
- hsa-miR-223-5p
- hsa-miR-23a-3p
- hsa-miR-23b-3p
- hsa-miR-23c
- hsa-miR-3614-3p
- hsa-miR-452-5p
- hsa-miR-4717-3p
- hsa-miR-483-5p
- hsa-miR-541-3p
- hsa-miR-574-5p
- hsa-miR-630
- hsa-miR-654-5p
- hsa-miR-6769a-5p
- hsa-miR-6769b-5p
- hsa-miR-6787-3p
- hsa-miR-6818-5p
- hsa-miR-6867-5p
- hsa-miR-6884-3p
- hsa-miR-9-5p
- hsa-miR-92a-2-5p

microRNA set: TNFAIP8
